IMP metabolic process
Bos taurus, Gene Ontology annotations

The chemical reactions and pathways involving IMP, inosine monophosphate.

Identifier: GO:0046040
Synonyms: IMP metabolism
Parent terms: is a purine ribonucleotide metabolic process; is a purine ribonucleoside monophosphate metabolic process
Child terms with annotated genes: IMP biosynthetic process (11); IMP catabolic process (2)
Aspect: biological process
Evidence codes: IBA biological aspect of ancestor; IDA direct assay; ISS sequence or structural similarity

Genes annotated directly (4):
- ADSS1 (adenylosuccinate synthase 1): involved in, IBA
- ADSS2 (adenylosuccinate synthase 2): involved in, IBA
- HPRT1 (hypoxanthine phosphoribosyltransferase 1): involved in, ISS
- NT5C2 (5'-nucleotidase, cytosolic II): involved in, IDA PMID:9371705; IBA

Further genes annotated to more specific terms (12):
ATIC, AMPD1, NT5C1A, GART, PPAT, ADSL, PAICS, AMPD2, AMPD3, E1BA06, PFAS, URAD
